Organism: Danio rerio
Source: Gene Ontology annotations
Aspect: molecular function
Evidence codes: IBA biological aspect of ancestor

Genes annotated directly (2):
- crispld2 (cysteine rich secretory protein LCCL domain containing 2): enables, IBA
- eng (endoglin): enables, IBA

Further genes annotated to more specific terms (28):
- aplp1 (amyloid beta precursor like protein 1)
- aplp2 (amyloid beta precursor like protein 2)
- apoeb (apolipoprotein Eb)
- ccn1 (cellular communication network factor 1)
- ccn1l2 (cellular communication network factor 1, like 2)
- ecm2 (extracellular matrix protein 2, female organ and adipocyte specific)
- fgf1a (fibroblast growth factor 1a)
- fgfr1a (fibroblast growth factor receptor 1a)
- hamp (hepcidin antimicrobial peptide)
- impg2a (interphotoreceptor matrix proteoglycan 2a)
- itln1 (intelectin 1)
- lipia (lipase Ia)
- lipib (lipase Ib)
- lrpap1 (low density lipoprotein receptor-related protein associated protein 1)
- ndnf (neuron-derived neurotrophic factor)
- nell2a (neural EGFL like 2a)
- nell2b (neural EGFL like 2b)
- nell3 (NELL (neural EGFL like) family member 3)
- si:ch211-252f13.5 (si:ch211-252f13.5)
- si:dkey-32e6.6 (si:dkey-32e6.6)
- smoc1 (SPARC related modular calcium binding 1)
- sod3b (superoxide dismutase 3, extracellular b)
- thbs4b (thrombospondin 4b)
- vasna (vasorin a)
- vegfaa (vascular endothelial growth factor Aa)
- vegfab (vascular endothelial growth factor Ab)
- vegfba (vascular endothelial growth factor Ba)
- wu:fc38h03 (wu:fc38h03)

GO term: glycosaminoglycan binding
Binding to a glycan (polysaccharide) containing a substantial proportion of aminomonosaccharide residues.
Identifier: GO:0005539
Parent terms: is a carbohydrate derivative binding
Child terms with annotated genes: heparin binding (26); peptidoglycan binding (2)
